Gene list: protein O-linked fucosylation (GO:0036066)
Species: Drosophila melanogaster
Database: FlyEnrichr library GO Biological Process GeneRIF Predicted zscore
Set type: genes predicted for the term from their co-expression with genes already linked to it

Genes (46):
- drl (derailed)
- pk (prickle)
- sinu (sinuous)
- Tollo (tollo)
- Dlish (Dachs ligand with SH3s)
- wls (wntless)
- ec (echinus)
- heph (hephaestus)
- ptc (patched)
- tkv (thickveins)
- Src42A (Src oncogene at 42A)
- hh (hedgehog)
- robo2 (roundabout 2)
- Gli (Gliotactin)
- Ser (Serrate)
- ci (cubitus interruptus)
- trn (tartan)
- Inx2 (Innexin 2)
- 18w (18 wheeler)
- fj (four-jointed)
- Egfr (Epidermal growth factor receptor)
- mth (methuselah)
- Wnt5 (Wnt oncogene analog 5)
- Inx3 (Innexin 3)
- dlp (dally-like)
- fz (frizzled)
- CtBP (C-terminal Binding Protein)
- wg (wingless)
- en (engrailed)
- rols (rolling pebbles)
- Nrx-IV (Neurexin IV)
- uif (uninflatable)
- gbb (glass bottom boat)
- Lam (Lamin)
- ihog (interference hedgehog)
- ogre (optic ganglion reduced)
- Fas3 (Fasciclin 3)
- ft (fat)
- ed (echinoid)
- fz2 (frizzled 2)
- ds (dachsous)
- shg (shotgun)
- pon (partner of numb)
- kkv (krotzkopf verkehrt)
- bowl (brother of odd with entrails limited)
- pzg (putzig)
